Organism: Xenopus laevis
Source: Alliance of Genome Resources disease annotations
Evidence codes: IEA electronic annotation

Associated genes (2):
- msx1.L (msh homeobox 1 L homeolog): implicated via orthology, IEA based on MSX1 (Hsa)
- msx1.S (msh homeobox 1 S homeolog): implicated via orthology, IEA based on MSX1 (Hsa)

Disease: orofacial cleft 5
An orofacial cleft that has material basis in mutation in the MSX1 gene on chromosome 4p16.
Identifier: DOID:0080399
Synonyms: nonsyndromic cleft lip with or without cleft palate 5; OFC5
Parent terms: is a orofacial cleft
